GO term: central nervous system myelin maintenance
Species: Canis lupus familiaris
Database: Gene Ontology annotations
Description: The process in which the structure and material content of mature central nervous system myelin is kept in a functional state.
Identifier: GO:0032286
Synonyms: central nervous system myelin sheath maintenance; myelin maintenance in central nervous system
Parent terms: is a myelin maintenance; part of central nervous system myelination
Aspect: biological process
Evidence codes: IBA biological aspect of ancestor; IEA electronic annotation

Genes annotated directly (3):
- MYRF (myelin regulatory factor): involved in, IEA
- CLU (clusterin): involved in, IEA
- FA2H (fatty acid 2-hydroxylase): involved in, IBA
